# cardiac ventricle morphogenesis

Organism: Mus musculus
Source: Gene Ontology annotations
Aspect: biological process
Evidence codes: IEA electronic annotation; IMP mutant phenotype

The process in which the cardiac ventricle is generated and organized. A cardiac ventricle receives blood from a cardiac atrium and pumps it out of the heart.

Genes annotated directly (9):
- Dll4 (delta like canonical Notch ligand 4): involved in, IMP PMID:15466159
- Hey2 (hairy/enhancer-of-split related with YRPW motif 2): involved in, IMP PMID:16199874; IEA
- Heyl (hairy/enhancer-of-split related with YRPW motif-like): involved in, IMP PMID:17303760; IEA
- Grhl2 (grainyhead like transcription factor 2): acts upstream of or within, IMP PMID:21377456
- Notch1 (notch 1): involved in, IMP PMID:21311046
- Hif1a (hypoxia inducible factor 1, alpha subunit): acts upstream of or within, IMP PMID:9436976
- Eng (endoglin): involved in, IMP PMID:19703439
- Hey1 (hairy/enhancer-of-split related with YRPW motif 1): involved in, IMP PMID:17303760; IEA
- Nkx2-5 (NK2 homeobox 5): acts upstream of or within, IMP PMID:16510504

Further genes annotated to more specific terms (74):
Ahr, Bcl2l13, Bmp10, Bmpr1a, Ccm2l, Chd7, Col11a1, Cpe, Ctnnb1, Dsp, Ednra, Epo, Epor, Eva1a, Fgf9, Fgfr2, Fkbp1a, Foxc1, Foxc2, Foxf1, Foxh1, Gata3, Gata4, Gsk3a, Hand1,
Hand2, Heg1, Isl1, Jag1, Klk1b1, Lrp2, Ly6e, Med1, Mef2c, Mesp1, Mybpc3, Myh6, Myh7, Myl2, Myl3, Naglu, Nog, Npy2r, Npy5r, Nrg1, Pcdha9, Pkp2, Pou4f1, Ppp1r13l, Prox1,
Ptcd2, Rbpj, Rxra, Ryr2, Sema3c, Sfrp2, Smad4, Smad7, Smarcd3, Sox4, Tbx20, Tbx5, Tgfb1, Tgfb2, Tgfbr1, Tgfbr2, Tgfbr3, Tnnc1, Tnni1, Tnni3, Tnnt2, Tpm1, Ube4b, Zfpm2

Identifier: GO:0003208
Parent terms: is a cardiac chamber morphogenesis; part of cardiac ventricle development
Child terms with annotated genes: cardiac ventricle formation (9); cardiac left ventricle morphogenesis (23); cardiac right ventricle morphogenesis (19); ventricular cardiac muscle tissue morphogenesis (57)
